Organism: Mus musculus
Source: Enrichr library Allen Brain Atlas
Set type: genes expressed above or below the brain average in a brain structure
Resource: http://www.brain-map.org/

Up-regulated or higher (301):
Ttbk1, Cripto, Mvk, Tnfaip8, Trmt5, Slc16a7, Slco1c1, Col9a1, Foxr1, Smurf1, Zcwpw1, Tars1, Prr5, Popdc3, Abcc2, Bhlha9, Ttll9, Ppih, Gle1, Col14a1, Cyp7a1, Unc119, Edem1, Osbpl1a, B3galt4,
Esrrb, Glra4, Tsfm, Nup210l, Sbno2, Fst, Gphb5, Tbx6, Hspg2, Gsdmd, Tmem160, C19ORF47, Edn3, Alkbh4, Alg6, Dbx1, Ocm, Cnn1, Aste1, Cd302, Arid3a, Ttn, Higd1c, Il18rap, Nrap,
Wnt8b, C8ORF33, Mfsd6l, Etv6, Tmem190, Fsip2, Inhbc, Icam4, Mmp3, Haus4, Nme6, Rbm4b, Shroom1, Calcb, Nsun3, Gsta3, Zfp263, Hck, Zdhhc19, Riok1, Stk24, Gcnt1, Nrg4, Cdv3, Aspg,
Inhbb, Evi2a, Fabp12, Axin1, Ano4, Pld1, Plg, Ythdf2, Bach2, Tmc6, Dbp, Folr2, Gtse1, Creb3l3, Trim59, Lcorl, Llph, Tmem239, Hunk, Spaca7, Mthfsd, Adamdec1, Psapl1, Itih5, Spata16,
Slc16a10, Snx8, Tmem125, Klhl15, Ggt1, Lair1, Parvg, Slc7a10, Elovl5, Fbxo32, Irak3, Atpsckmt, Gpr84, Lmo1, TAS2R60, Traf7, Slc17a2, Cysltr2, Emilin2, Hmox1, Stab1, Tbx15, Stat1, Wnt10b, TPD52L3,
Slc1a7, Eya3, Cav1, Gtf3c5, Stk32a, Agr2, Asb9, Spsb2, Slc38a1, Ap1m2, Myc, Exosc4, Pou2af1, Tsc22d4, Shh, Cln3, Pla2g4a, Cetn2, Slamf7, Hmgcs2, Slc6a9, Kcna10, Atf7ip2, Glis1, Tmprss3,
Nbeal2, Pde6b, Frg1, Cyp1b1, B3gnt7, Cc2d1b, Tyw1, Gcsh, Tchhl1, Nat1, Tonsl, Dcbld1, Abhd11, Zkscan6, Ccne2, Kpna7, Surf6, Zfp90, Sack1b, Fes, C1ORF158, Tpbg, Pabpc4, Il17rc, Samd11,
LOC81691, Samd3, Cnot6, Lsm2, Tmem38b, Tnfrsf11b, Ccdc116, Rps13, Thumpd1, Stk31, Krt7, Bpifb1, Prrx2, Tnni3k, Mospd1, Cideb, Ovch2, Klhl8, Rwdd4a, Igf2bp3, Adamtsl5, Shq1, Cpap, Itga3, CSHL1,
Tmem219, Opa3, Bpifa1, Ybx2, Il36a, Prss42, Fbxo17, Accs, Zfp503, Usp42, Zfand2a, Dll1, Cldn22, Ctxn2, Ddit4l, Zfp3, Cpb1, OR1I1, Ywhaq, Zcwpw2, Prmt3, Ube2q2, Mlana, Prss37, Smpd2,
Stk11ip, Enox2, Slc12a7, Atg7, Krcc1, Or52b4, Slc28a2, Gstm1, Prrg4, Ppl, E4f1, Ttc9c, Cd48, Nudt7, Shcbp1, Cr2, Pkhd1l1, Klhl32, Efna4, Slc18a3, Nhlh1, Ccs, Gsdme, Ankrd44, Erich1,
Htr6, Cmtm3, Cyp24a1, Siah3, Mgp, Topbp1, Adgrg7, Chad, Relb, Letmd1, Syt15, Mto1, Wee2, Nlrx1, Allc, Fkbp11, Itpripl1, Gpn3, Catsperb, Fars2, C3ORF38, Tm7sf2, Hoxb9, Rubcnl, Tlcd2,
Rwdd2b, Arrdc5, Cdcp2, Fshb, Prap1, Dnajc3, Nxnl2, Zfp296, Tmed1, Steap4, Slc16a3, Fam89b, Impg1, Caskin2, Msr1, Ing5, Pgr, Mrps35, Tmigd1, Trdn, Vars1, Tacr2, Ints9, Wnt2b, Oas1b,
Tnk1

Down-regulated or lower (300):
Nwd1, Ip6k1, Akap8l, Ttc5, Zbtb37, Zfp551, Ddost, Apold1, Nlgn1, Or1b1, Smarcc2, Pcdhga5, Srpx2, Man1b1, Flvcr1, Hdac8, Alg3, Cdca8, Gria1, ZNF91, Or6k2, Cth, Edn1, Cct2, Sergef,
Sec61a1, Dnm1, Api5, Sri, Cyyr1, P3h3, Dbx2, Zfp207, Zfp523, Fgf13, Gins2, Phlpp2, Dpy19l3, Gpr20, Ifit1, Krtcap3, Pcdhgb4, Chchd4, Gnai2, Coq4, Rilpl2, Fxyd7, Usp34, Med12l, Zc3h6,
Map3k15, Myo9a, Nek8, Mdh1, Krt18, Ctsg, Ctdsp2, Scn2a, Smarca1, Snx33, H2ac15, Safb, Synj2bp, Slc71a2, Gbe1, Ptpn5, Taf6, Ddx25, Osmr, Dpp10, Snx15, Bbx, Ganab, Ajap1, Parvb,
Atp13a1, Stx11, Ier3ip1, Npas2, Cyld, Spata20, Sfxn1, Kdm2a, Clk4, Spef1, Srsf1, Kctd12, Zmym4, Smpd3, Fstl4, Nln, LOC102288414, Smad9, Clcn1, Ppt1, Zmym5, Hps1, Hnrnph3, Glmn, Nhlrc2,
Nrm, Septin12, Nlgn3, Sema4c, Fgf5, Sh2d7, Prr14, Stk25, Txnl4b, As3mt, Socs2, Brd2, Prrg3, Oxsr1, Ifne, Rarg, Plekha4, Fuca1, C8ORF76, Unc5c, Slco2a1, Slc66a1, Pgrmc1, Itga11, Gipr,
Gpm6a, Mpdz, Tmem217, Tnfaip3, Grip1, Il20, Plekhg6, Casd1, Alox12, Mapk8ip3, Cul1, Cnpy1, Hpdl, Acvr2b, Il5ra, Noc4l, Qsox2, Cebpa, Nup155, Mical1, Urm1, Slc16a5, P2ry1, Sycp1, Kctd14,
Il1rap, Gpr50, Crx, Shox2, Arglu1, Mmd, Tubb2b, Zmym3, Alas2, Armc10, Themis, Camk1, Mpped2, Grik1, Adamts20, Frat2, Fkbp10, Syt1, Eps8l2, Pdcd4, Adamts3, Ribc2, Sdc2, Arhgap1, Prc1,
Pkp4, Morf4l2, Pcmtd2, Sap30bp, Gdpd1, Adsl, Slc25a38, Aldob, Lepr, Zfp697, Fxyd3, Slc25a29, Zfp41, Btbd10, Ttyh3, Bahcc1, Sidt2, C17ORF98, Pef1, Efcab9, Serpinb11, Rest, Paqr3, Slc26a7, Dzip3,
Glipr1l2, Uba2, Dusp12, Srek1, C11ORF74, Vash2, Sdc3, Vrk1, Nktr, Elf1, Trim40, Pdx1, Cutc, Shisa7, Sap130, Map3k2, Tpm3, Rnf215, Cpsf7, Mdc1, Lrch2, Lrrn2, Etf1, Rpl21, Serp2,
Prkg1, Itgb1, Itgal, Il7r, Cip2a, Cck, Rp1l1, Nipal2, Gpr55, Adam18, Ero1a, Lancl1, Pnma2, S100a8, Pisd, Kcnf1, Gbx1, Creld2, Gal3st3, Yipf3, Spag16, Colgalt1, Xbp1, Klhl36, Otof,
Pdxp, Il1rapl2, Gpbp1, Stag3, Pdzrn3, Gigyf1, Set, Or6a2, Kmt5b, Nop58, Axin2, Myo15a, Or2v2, Paf1, Ddx5, Ctsf, Hyou1, P4ha3, Scml4, Alox15, Stox2, Nr2c2, Tob1, Trmt112, Setdb1,
Kremen1, Sirt4, Cd300a, Chst11, Rnf38, C6ORF15, Tub, Adcyap1, Rnf114, Rev3l, Agap2, Cacna2d1, Or4d6, Fap, Zkscan17, Trim11, ZNF616, Dph3, Igfbpl1, Ccdc138, Kat2a, Ppp1r11, Grtp1, Qpctl, Satl1

Gene set: rostral periolivary nucleus
